# periodontal disease

Organism: Homo sapiens
Source: Harmonizome dataset GAD Gene-Disease Associations
Set type: disease
Association: gene-disease associations curated from genetic association studies
Measurement: genetic association by data aggregation from genome-wide association and other genetic association studies

Genes (9):
IL6, MPO, TLR4, CD14, TNF, IL1B, IL1A, FCGR3B, IL4R
